T cell, Kidney
Homo sapiens, CellMarker 2.0

Cell Ontology: CL:0000084
Papers: Long-term in vitro, cell-type-specific genome-wide reprogramming of gene expression. Experimental cell research 2005 (PMID 16005866) | Luteinizing hormone receptor deficiency increases the susceptibility to alkylating agent-induced lymphomagenesis in mice. Hormones & cancer 2011 (PMID 21666843) | Renal inflammatory markers during the onset of hypertension in spontaneously hypertensive rats. Hypertension research : official journal of the Japanese Society of Hypertension 2013 (PMID 23985702) | Plasma Soluble (Pro)renin Receptor Reflects Renal Damage. PloS one 2016 (PMID 27228084) | Harnessing Expressed Single Nucleotide Variation and Single Cell RNA Sequencing To Define Immune Cell Chimerism in the Rejecting Kidney Transplant. Journal of the American Society of Nephrology : JASN 2020 (PMID 32669324) | Oxidative stress and inflammasome activation in human rhabdomyolysis-induced acute kidney injury. Free radical biology & medicine 2020 (PMID 32942024) | A Novel Inflammatory Dendritic Cell That Is Abundant and Contiguous to T Cells in the Kidneys of Patients With Lupus Nephritis. Frontiers in immunology 2021 (PMID 33659005) | Multiplexed droplet single-cell sequencing (Mux-Seq) of normal and transplant kidney. American journal of transplantation : official journal of the American Society of 2021 (PMID 34687145)
Tissue: Kidney
Condition: normal

Marker genes (10):
- CD3E (CD3 epsilon subunit of T-cell receptor complex): experiment (PMID 32669324, 34795664)
- CD28 (CD28 molecule): experiment (PMID 16005866)
- CD69 (CD69 molecule): experiment (PMID 34687145)
- NKG7 (natural killer cell granule protein 7): review (PMID 34843404)
- CD3D (CD3 delta subunit of T-cell receptor complex): experiment (PMID 35213222)
- IL7R (interleukin 7 receptor): experiment (PMID 34795664)
- CD8A (CD8 subunit alpha): reported as CD8; experiment (PMID 34795664, 35386710)
- CD247 (CD247 molecule): review (PMID 34843404)
- CD3: experiment (PMID 16005866, 21666843, 23985702, 27228084, 33659005, 35386710); review (PMID 32942024)
- CXCR6 (C-X-C motif chemokine receptor 6): review (PMID 34843404)
